Organism: Xenopus tropicalis
Source: Alliance of Genome Resources disease annotations
Evidence codes: IEA electronic annotation

Associated genes (2):
- ror2 (receptor tyrosine kinase like orphan receptor 2): implicated via orthology, IEA based on ROR2 (Hsa), Ror2 (Mmu)
- prickle1 (prickle planar cell polarity protein 1): implicated via orthology, IEA based on Prickle1 (Mmu)

Disease: autosomal recessive Robinow syndrome
A Robinow syndrome characterized by autosomal recessive inheritance of severe skeletal dysplasia characterized by dysmorphic facial features, including frontal bossing, hypertelorism, and broad nose, short-limbed dwarfism, vertebral segmentation, and genital hypoplasia that has material basis in homozygous or compound heterozygous mutations in the ROR2 gene on chromosome 9q22.
Identifier: DOID:0060764
Synonyms: costovertebral segmentation defect-mesomelia syndrome; COSTOVERTEBRAL SEGMENTATION DEFECT WITH MESOMELIA; RRS
Parent terms: is a autosomal recessive disease; is a Robinow syndrome; is a Maxillofacial Abnormalities
